Set: zap70
Species: Homo sapiens
Database: Harmonizome dataset GeneRIF Biological Term Annotations
Description: zeta-chain (TCR) associated protein kinase 70kDa. This gene encodes an enzyme belonging to the protein tyrosine kinase family, and it plays a role in T-cell development and lymphocyte activation. This enzyme, which is phosphorylated on tyrosine residues upon T-cell antigen receptor (TCR) stimulation, functions in the initial step of TCR-mediated signal transduction in combination with the Src family kinases, Lck and Fyn. This enzyme is also essential for thymocyte development. Mutations in this gene cause selective T-cell defect, a severe combined immunodeficiency disease characterized by a selective absence of CD8-positive T-cells. Two transcript variants that encode different isoforms have been found for this gene. [provided by RefSeq, Jul 2008] (NCBI Entrez Gene Database, 7535)
Set type: biological term
Association: gene-biological term associations from literature-supported statements describing functions of genes
Measurement: association by literature curation

Genes (50):
ABCB1, ADAM29, AKT1, BCL2, BRCA1, CD247, CD28, CD38, CD46, CD69, CD74, CDC25A, CEACAM1, CRK, CTLA4, CXCL12, CXCR4, DNMT1, DUSP3, GNAI2, HSP90AA1, IGH, LAG3, LAT, LCK,
LCP2, LPL, MCL1, MIR126, MIR365A, NOTCH1, PIK3CA, PLCG1, PRKCB, PTPN6, RASGRP1, RPSA, SF3B1, SH2D2A, SLC7A4, SPN, SYK, TFRC, TLN1, TLR9, TNFSF10, TP53, TP73, VAV1, ZAP70
